fibrinogen binding (GO:0070051)
Homo sapiens, miEAA, GO Annotations indirect mature

microRNAs (159):
hsa-let-7a-5p, hsa-let-7b-5p, hsa-let-7c-5p, hsa-let-7d-5p, hsa-let-7e-5p, hsa-let-7f-5p, hsa-let-7g-5p, hsa-let-7i-5p, hsa-miR-1-3p, hsa-miR-101-3p, hsa-miR-1205, hsa-miR-1207-5p, hsa-miR-1237-3p, hsa-miR-124-3p, hsa-miR-1252-3p, hsa-miR-125a-3p, hsa-miR-125b-5p, hsa-miR-1273h-5p, hsa-miR-128-3p, hsa-miR-132-3p, hsa-miR-1321, hsa-miR-149-3p, hsa-miR-155-5p, hsa-miR-17-3p, hsa-miR-17-5p,
hsa-miR-182-5p, hsa-miR-1827, hsa-miR-190a-3p, hsa-miR-1910-3p, hsa-miR-1915-5p, hsa-miR-192-5p, hsa-miR-198, hsa-miR-19a-3p, hsa-miR-19b-3p, hsa-miR-202-3p, hsa-miR-204-5p, hsa-miR-20a-5p, hsa-miR-211-3p, hsa-miR-211-5p, hsa-miR-2276-3p, hsa-miR-24-3p, hsa-miR-2467-3p, hsa-miR-26b-5p, hsa-miR-27b-3p, hsa-miR-297, hsa-miR-3065-5p, hsa-miR-30a-3p, hsa-miR-30a-5p, hsa-miR-30b-3p, hsa-miR-30c-1-3p,
hsa-miR-30c-2-3p, hsa-miR-30c-5p, hsa-miR-3121-3p, hsa-miR-3122, hsa-miR-3149, hsa-miR-3163, hsa-miR-320a-3p, hsa-miR-320c, hsa-miR-335-5p, hsa-miR-338-3p, hsa-miR-34a-5p, hsa-miR-34c-5p, hsa-miR-3529-3p, hsa-miR-3609, hsa-miR-3612, hsa-miR-3665, hsa-miR-3689a-3p, hsa-miR-3689b-3p, hsa-miR-3689c, hsa-miR-377-5p, hsa-miR-379-3p, hsa-miR-380-3p, hsa-miR-383-3p, hsa-miR-3913-5p, hsa-miR-3918,
hsa-miR-410-3p, hsa-miR-411-3p, hsa-miR-4257, hsa-miR-4270, hsa-miR-4276, hsa-miR-4284, hsa-miR-4297, hsa-miR-4302, hsa-miR-4418, hsa-miR-4436b-3p, hsa-miR-4441, hsa-miR-4450, hsa-miR-4458, hsa-miR-4495, hsa-miR-449a, hsa-miR-449b-5p, hsa-miR-4500, hsa-miR-450a-1-3p, hsa-miR-4512, hsa-miR-4528, hsa-miR-4537, hsa-miR-455-3p, hsa-miR-4632-5p, hsa-miR-4637, hsa-miR-4655-5p,
hsa-miR-4708-3p, hsa-miR-4728-5p, hsa-miR-4739, hsa-miR-4756-5p, hsa-miR-4761-5p, hsa-miR-4763-3p, hsa-miR-4772-3p, hsa-miR-486-3p, hsa-miR-487b-3p, hsa-miR-491-5p, hsa-miR-5003-5p, hsa-miR-509-3-5p, hsa-miR-509-5p, hsa-miR-544a, hsa-miR-548c-3p, hsa-miR-5581-5p, hsa-miR-567, hsa-miR-5680, hsa-miR-5693, hsa-miR-6086, hsa-miR-6089, hsa-miR-6132, hsa-miR-648, hsa-miR-6499-3p, hsa-miR-650,
hsa-miR-6511a-5p, hsa-miR-6513-5p, hsa-miR-6516-5p, hsa-miR-657, hsa-miR-6721-5p, hsa-miR-6733-3p, hsa-miR-6735-5p, hsa-miR-675-3p, hsa-miR-6754-5p, hsa-miR-6756-5p, hsa-miR-6766-5p, hsa-miR-6777-5p, hsa-miR-6779-5p, hsa-miR-6780a-5p, hsa-miR-6785-5p, hsa-miR-6788-5p, hsa-miR-6799-5p, hsa-miR-6825-5p, hsa-miR-6836-5p, hsa-miR-6857-5p, hsa-miR-6879-5p, hsa-miR-6883-5p, hsa-miR-6889-5p, hsa-miR-7-1-3p, hsa-miR-7-2-3p,
hsa-miR-7106-5p, hsa-miR-766-5p, hsa-miR-7843-5p, hsa-miR-7977, hsa-miR-8084, hsa-miR-887-5p, hsa-miR-92a-2-5p, hsa-miR-92a-3p, hsa-miR-98-5p
